Organism: Homo sapiens
Source: Enrichr library PhenGenI Association 2021
Set type: genes mapped to variants associated with a trait
Resource: https://www.ncbi.nlm.nih.gov/gap/phegeni

Genes (15):
- HSPD1P15 (heat shock protein family D (Hsp60) member 1 pseudogene 15)
- OR52N2 (olfactory receptor family 52 subfamily N member 2)
- OR52N3P (olfactory receptor family 52 subfamily N member 3 pseudogene)
- HLA-DQB1 (major histocompatibility complex, class II, DQ beta 1)
- MTCO3P1 (MT-CO3 pseudogene 1)
- FAM227B (family with sequence similarity 227 member B)
- LAMC3 (laminin subunit gamma 3)
- LTB (lymphotoxin beta)
- CDKN2B-AS1 (CDKN2B and CDKN2A antisense cis and trans regulatory RNA 1)
- RPL32P14 (ribosomal protein L32 pseudogene 14)
- TNF (tumor necrosis factor)
- CLPTM1L (CLPTM1 like)
- ADH1B (alcohol dehydrogenase 1B (class I), beta polypeptide)
- NR2F2-AS1 (NR2F2 antisense RNA 1)
- GPN1 (GPN-loop GTPase 1)

Gene list: Mouth Neoplasms
